Curated gene-disease associations, DisGeNET
Organism: Homo sapiens

MENTAL RETARDATION, AUTOSOMAL DOMINANT 43: HIVEP2
MENTAL RETARDATION, AUTOSOMAL DOMINANT 44: TRIO
MENTAL RETARDATION, AUTOSOMAL DOMINANT 45: CIC
MENTAL RETARDATION, AUTOSOMAL DOMINANT 46: KCNQ5
MENTAL RETARDATION, AUTOSOMAL DOMINANT 47: STAG1
MENTAL RETARDATION, AUTOSOMAL DOMINANT 48: RAC1
MENTAL RETARDATION, AUTOSOMAL DOMINANT 49: TRIP12
MENTAL RETARDATION, AUTOSOMAL DOMINANT 50: NAA15
MENTAL RETARDATION, AUTOSOMAL DOMINANT 51: KMT5B
MENTAL RETARDATION, AUTOSOMAL DOMINANT 52: ASH1L
MENTAL RETARDATION, AUTOSOMAL DOMINANT 53: CAMK2A
MENTAL RETARDATION, AUTOSOMAL DOMINANT 54: CAMK2B
MENTAL RETARDATION, AUTOSOMAL DOMINANT 55, WITH SEIZURES: NUS1
MENTAL RETARDATION, AUTOSOMAL DOMINANT 56: CLTC
MENTAL RETARDATION, AUTOSOMAL DOMINANT 57: TLK2
MENTAL RETARDATION, AUTOSOMAL DOMINANT 58: SET
MENTAL RETARDATION, AUTOSOMAL DOMINANT 6: GRIN2B
MENTAL RETARDATION, AUTOSOMAL DOMINANT 7: DYRK1A
MENTAL RETARDATION, AUTOSOMAL DOMINANT 9: KIF1A
MENTAL RETARDATION, AUTOSOMAL RECESSIVE 1: PRSS12
MENTAL RETARDATION, AUTOSOMAL RECESSIVE 12: ST3GAL3
MENTAL RETARDATION, AUTOSOMAL RECESSIVE 13: TRAPPC9
MENTAL RETARDATION, AUTOSOMAL RECESSIVE 14: TECR
MENTAL RETARDATION, AUTOSOMAL RECESSIVE 15: MAN1B1
MENTAL RETARDATION, AUTOSOMAL RECESSIVE 17: PGAP2
MENTAL RETARDATION, AUTOSOMAL RECESSIVE 18: MED23
MENTAL RETARDATION, AUTOSOMAL RECESSIVE 27: LINS1
MENTAL RETARDATION, AUTOSOMAL RECESSIVE 3: CC2D1A
MENTAL RETARDATION, AUTOSOMAL RECESSIVE 34, WITH VARIANT LISSENCEPHALY: CRADD
MENTAL RETARDATION, AUTOSOMAL RECESSIVE 36: ADAT3
MENTAL RETARDATION, AUTOSOMAL RECESSIVE 37: ANK3
MENTAL RETARDATION, AUTOSOMAL RECESSIVE 38: HERC2
MENTAL RETARDATION, AUTOSOMAL RECESSIVE 39: TTI2
MENTAL RETARDATION, AUTOSOMAL RECESSIVE 40: TAF2
MENTAL RETARDATION, AUTOSOMAL RECESSIVE 41: KPTN
MENTAL RETARDATION, AUTOSOMAL RECESSIVE 42: PGAP1
MENTAL RETARDATION, AUTOSOMAL RECESSIVE 43: WASHC4
MENTAL RETARDATION, AUTOSOMAL RECESSIVE 44: METTL23
MENTAL RETARDATION, AUTOSOMAL RECESSIVE 45: FBXO31
MENTAL RETARDATION, AUTOSOMAL RECESSIVE 46: NDST1
